# intracellular lysine homeostasis

Organism: Candida albicans SC5314
Source: Gene Ontology annotations
Aspect: biological process
Evidence codes: IEA electronic annotation

A homeostatic process involved in the maintenance of a steady state level of lysine within a cell.

Genes annotated directly (1):
- TFP1 (H(+)-transporting V1 sector ATPase subunit A): acts upstream of or within, IEA

Identifier: GO:0090463
Synonyms: cellular lysine homeostasis; lysine homeostasis
Parent terms: is a intracellular amino acid homeostasis
